OTP (orthopedia homeobox)
Homo sapiens, ChEA3 tissue library, breast

Content: genes co-expressed with the factor in samples of this tissue

Co-expressed genes (300):
SLC22A25, SCN2B, NPAS4, LCN8, BSN, KRT35, DBX1, FGD2, DNAH17, OR10H5, OR2J3, CNIH2, PPY, CFL1P8, CYP11B2, PPP2R2B, KRT3, OR1E1, AC114783.1, OR7A10, RP11-566K19.8, SUMO2P3, REM2, MYO1H, KRTAP12-4,
JPH3, STOML1, MYBPC3, SLC22A11, RP4-620E11.5, RP11-758I14.2, OR51A5P, RP4-673D20.3, PITX3, SCRT1, OR5F2P, HTR1A, OR13J1, TMEM59L, IGHV3-54, TSEN15P3, SLC66A2P1, IL27, AC016696.1, H1-7, OR10B1P, RP11-788A1.1, KIF4B, RPL30P6, RP11-158C21.2,
SRRM4, CTBP2P3, TRGV5P, FTLP16, AC006326.3, IFNA5, KCNV2, TOMM22P3, RP11-347H15.6, SYF2P1, PRSS3P5, RP11-12D5.3, RP11-113D6.3, SOX21, ZACNP1, WBP1LP11, RP11-350E12.5, TNFRSF8, RP11-457P14.6, RPL12P40, PRM2, KRTAP9-12P, SDHCP1, RPL12P45, FKBP4P8,
RP1-144C9.2, ACTL7A, SLC6A18, MTND4P8, TSEN2P1, RP11-643N23.2, RP5-1014O16.1, KRTAP10-12, RP11-139E19.2, NAP1L4P2, OR7E97P, KRT18P14, CNN2P1, OR10Q2P, RP11-136I13.1, CLIC4P3, CHCHD4P5, PSMA3P1, RPL6P2, TMEM38A, RPL23AP3, NYNRIN, CD300C, AL356806.3, RP6-29D12.2,
QRFP, OR8D2, TEX44, ERVW-2, SLC5A11, RP11-368M16.6, FAM166AP10, OR6C75, LETM1P2, SUPT20HL1, RP11-832N8.1, GLRA4, OR5M3, HMGN2P21, CDH16, GPHB5, FKBP4P7, TRBV29OR9-2, OR7H1P, GK2, WDR87, PAICSP2, GEMIN8P3, GSTM2P1, TRBV7-2,
ESPNL, PRM3, ZNRF4, PHOX2A, DEFT1P, AC005255.6, RPL23AP83, CYCSP44, RP11-328P23.2, TARS2P1, MBL3P, RP11-320P11.1, RPL17P35, SOX3, SLC29A4P1, RP11-629P16.1, C11orf87, DMRTC1, RP11-216M21.8, RPL12P18, ATP6V1E1P1, CYCSP40, DOCK11P1, RPL36AP33, LRRC3C,
FAM153CP, RP11-388E23.3, ASIP, MAPKAPK5P1, FAM25BP, OR2AG2, ADGRB2, RP11-535I24.2, DGKG, RP11-160N1.8, OR6L1P, SLC25A5P9, RABGEF1, HRK, RUNDC3B, RAB6B, SPATA31F3, KIR2DS4, YPEL4, C20orf202, SLC6A2, OR8A1, RP11-146D12.5, OR7E19P, TNP2,
GOLGA6L7, DPF1, RP11-814E24.3, RP11-336N8.2, RP11-374M1.10, RP11-415K20.1, GS1-388B5.3, DKKL1P1, RP11-1166P10.6, RP11-767C4.1, RPSAP65, CD40, LUZP2, CCM2L, CTD-2571E19.3, CTD-2021A8.2, TRBV10-3, SH2D4B, TRBV20OR9-2, RP11-715L17.1, ASMT, OR9Q2, OR14K1, RPN1, OR1E3,
MAGEE2, RP11-64K10.1, RP11-203F10.1, CTD-2195M18.2, RHBG, RPS17P8, APOBR, RP11-340I6.5, OR7E154P, SAGE3P, EI24P3, FTLP4, NKX6-1, SLC25A47P1, RPL12P43, SLX9P3, OR51V1, EGLN1P1, CDV3P1, KASH5, TKTL2, SIGLEC20P, TRIM60P19, RP11-561N12.5, CTD-2026D23.1,
RP11-364M6.1, MAFA, AC012354.8, RPL23AP72, ZSCAN1, OR8R1P, CRYGB, GPR148, PHKG1P2, KCNE1, ALG1L12P, NTRK1, GARIN5B, TMEM179, CICP11, ISM2, GAST, TBX4, IGHV1-24, TARDBPP2, RP11-1042B17.2, CDRT15, SOX8, CHCT1, RP4-756H11.4,
RPL35AP35, RP1-319M7.2, RP11-77O7.1, BHLHE23, PRPF40B, RP11-555K2.2, TEX26, TCP10L3, ARF1P3, FXYD2, ABC12-47964100C23.1, TRBV11-3, RPL23AP41, PAICSP3, GPC5, USP17L5, PROK1, RPS2P1, HNRNPDLP4, OR51D1, ZNF429, RILPL2, RP11-344N17.12, GSG1L, RP4-593M8.1,
CCDC63, RP11-613E4.4, ZNF584, SIGLEC1, WAS, RPL23AP12, ZNF813, OR2Y1, RP1-95L4.4, RCC2P4, RP11-497H16.7, CTD-2587H24.1, VPS37D, NTN1, NXF2B, ACTR3C, TEX13D, DUX4L19, ATP5MC2P1, TPT1P8, KIR3DX1, GHRHR, VWA3B, RP11-613E4.5, RP11-478C1.8
